abnormal bile duct development
Mus musculus (genes given as human orthologs), Harmonizome dataset MPO Gene-Phenotype Associations

incomplete or aberrant differentiation of the channels that secrete bile from the liver to the gall bladder and intestines (Mammalian Phenotype Ontology, MP_0002929)

Link: http://www.informatics.jax.org/searches/Phat.cgi?id=MP:0002929
Set type: phenotype
Association: gene-phenotype associations from phenotyping studies of knockout mice
Measurement: association by various assays depending on phenotype

Genes (13):
- HES1 (hes family bHLH transcription factor 1)
- JUN (Jun proto-oncogene, AP-1 transcription factor subunit)
- PKHD1 (PKHD1 ciliary IPT domain containing fibrocystin/polyductin)
- ONECUT2 (one cut homeobox 2)
- RPGRIP1L (RPGRIP1 like)
- B9D1 (B9 domain containing 1)
- ONECUT1 (one cut homeobox 1)
- PDX1 (pancreatic and duodenal homeobox 1)
- MKS1 (MKS transition zone complex subunit 1)
- NOTCH2 (notch receptor 2)
- GPBAR1 (G protein-coupled bile acid receptor 1)
- ARL3 (ARF like GTPase 3)
- SOX17 (SRY-box transcription factor 17)
